Organism: Mus musculus
Source: miEAA, GO Annotations indirect mature

microRNAs (151):
mmu-let-7b-5p, mmu-miR-103-3p, mmu-miR-106a-5p, mmu-miR-1199-5p, mmu-miR-122-5p, mmu-miR-124-3p, mmu-miR-124-5p, mmu-miR-1258-5p, mmu-miR-125a-3p, mmu-miR-128-3p, mmu-miR-129-5p, mmu-miR-1306-5p, mmu-miR-132-3p, mmu-miR-133a-3p, mmu-miR-135a-5p, mmu-miR-136-5p, mmu-miR-137-3p, mmu-miR-144-3p, mmu-miR-148a-3p, mmu-miR-149-5p, mmu-miR-152-3p, mmu-miR-155-5p, mmu-miR-15a-5p, mmu-miR-16-5p, mmu-miR-17-5p,
mmu-miR-181a-5p, mmu-miR-188-3p, mmu-miR-18a-5p, mmu-miR-190a-5p, mmu-miR-194-5p, mmu-miR-1958, mmu-miR-1983, mmu-miR-19a-3p, mmu-miR-19b-3p, mmu-miR-200b-3p, mmu-miR-200c-3p, mmu-miR-204-5p, mmu-miR-205-5p, mmu-miR-20a-5p, mmu-miR-211-5p, mmu-miR-214-3p, mmu-miR-216a-5p, mmu-miR-216b-5p, mmu-miR-217-5p, mmu-miR-2183, mmu-miR-21a-3p, mmu-miR-21a-5p, mmu-miR-22-3p, mmu-miR-223-3p, mmu-miR-224-5p,
mmu-miR-23a-5p, mmu-miR-24-3p, mmu-miR-26a-5p, mmu-miR-26b-5p, mmu-miR-296-3p, mmu-miR-297a-5p, mmu-miR-297b-3p, mmu-miR-297b-5p, mmu-miR-297c-5p, mmu-miR-298-5p, mmu-miR-301a-3p, mmu-miR-301b-3p, mmu-miR-3057-3p, mmu-miR-3069-3p, mmu-miR-3078-5p, mmu-miR-3093-3p, mmu-miR-3095-3p, mmu-miR-3097-5p, mmu-miR-30e-5p, mmu-miR-323-5p, mmu-miR-324-3p, mmu-miR-329-3p, mmu-miR-335-3p, mmu-miR-338-3p, mmu-miR-339-5p,
mmu-miR-340-5p, mmu-miR-342-3p, mmu-miR-343, mmu-miR-344d-3p, mmu-miR-344e-3p, mmu-miR-345-3p, mmu-miR-3473a, mmu-miR-3473c, mmu-miR-34b-5p, mmu-miR-34c-5p, mmu-miR-362-3p, mmu-miR-362-5p, mmu-miR-363-5p, mmu-miR-365-3p, mmu-miR-369-3p, mmu-miR-374b-5p, mmu-miR-377-3p, mmu-miR-378a-3p, mmu-miR-410-3p, mmu-miR-412-3p, mmu-miR-425-5p, mmu-miR-451a, mmu-miR-463-3p, mmu-miR-466a-3p, mmu-miR-466d-3p,
mmu-miR-466d-5p, mmu-miR-466e-3p, mmu-miR-466f-3p, mmu-miR-466f-5p, mmu-miR-466h-5p, mmu-miR-466i-3p, mmu-miR-466i-5p, mmu-miR-466j, mmu-miR-466k, mmu-miR-466l-3p, mmu-miR-466l-5p, mmu-miR-466m-5p, mmu-miR-466n-3p, mmu-miR-466n-5p, mmu-miR-466q, mmu-miR-467f, mmu-miR-467g, mmu-miR-486a-5p, mmu-miR-494-3p, mmu-miR-499-5p, mmu-miR-5101, mmu-miR-5116, mmu-miR-5135, mmu-miR-541-5p, mmu-miR-543-3p,
mmu-miR-544-5p, mmu-miR-5626-3p, mmu-miR-568, mmu-miR-592-5p, mmu-miR-669c-3p, mmu-miR-669f-3p, mmu-miR-669m-3p, mmu-miR-669m-5p, mmu-miR-672-3p, mmu-miR-686, mmu-miR-687, mmu-miR-696, mmu-miR-6998-3p, mmu-miR-7018-5p, mmu-miR-7025-5p, mmu-miR-703, mmu-miR-709, mmu-miR-7220-5p, mmu-miR-742-3p, mmu-miR-758-3p, mmu-miR-760-5p, mmu-miR-7a-1-3p, mmu-miR-7a-2-3p, mmu-miR-7b-5p, mmu-miR-8103,
mmu-miR-9-5p

microRNA set: long-term synaptic potentiation (GO:0060291)
